increased protein localization to subtelomeric heterochromatin during vegetative growth
Schizosaccharomyces pombe, PomBase single-locus phenotype annotations

A cell phenotype observed in the vegetative growth phase of the life cycle in which the localization of a protein to heterochromatin in subtelomeric regions is increased.

Identifier: FYPO:0003010
Synonyms: increased protein localisation to subtelomeric heterochromatin; increased protein localization to heterochromatin at subtelomere
Parent terms: is a abnormal protein localization to heterochromatin during vegetative growth; is a increased protein localization to telomere during vegetative growth

Genes whose perturbation gives this phenotype (9):
- cnp1 (centromere-specific histone H3 CENP-A): cnp1+ (wild_type, Overexpression, Chromatin immunoprecipitation experiment) PMID:23936074; cnp1+ (wild_type, Overexpression, Chromatin immunoprecipitation experiment) PMID:23028377
- dcr1 (dicer): dcr1delta (deletion, Chromatin immunoprecipitation experiment) PMID:24240238
- lem2 (LEM domain nuclear inner membrane protein Heh1/Lem2): lem2delta (deletion, Chromatin immunoprecipitation experiment) PMID:26744419
- lsd1 (histone demethylase SWIRM1): lsd1delta (deletion, Chromatin immunoprecipitation experiment) PMID:17434129
- pst2 (Clr6 histone deacetylase complex subunit Pst2): pst2delta (deletion, Chromatin immunoprecipitation experiment) PMID:23028377
- raf1 (CLRC ubiquitin ligase complex WD repeat subunit Raf1/Dos1): raf1+ (wild_type, Overexpression, Chromatin immunoprecipitation experiment) PMID:41501458
- ssb1 (DNA replication factor A subunit Ssb1): rad11-D223Y (amino_acid_mutation, Not assayed or wild type, Chromatin immunoprecipitation experiment) PMID:26041456
- swi1 (replication fork protection complex subunit Swi1): swi1delta (deletion, Chromatin immunoprecipitation experiment) PMID:26990647; swi1delta (deletion, microscopy) PMID:26990647
- tor1 (TORC2 serine/threonine protein kinase Tor1): tor1delta (deletion, Chromatin immunoprecipitation experiment) PMID:35157728
